Organism: Gallus gallus
Source: Gene Ontology annotations
Aspect: biological process
Evidence codes: IBA biological aspect of ancestor; IEA electronic annotation

Genes annotated directly (3):
- A0A8V0YJ50: involved in, IEA; IBA
- LOC107051846 (uncharacterized LOC107051846): involved in, IEA; IBA
- IRS4: involved in, IEA; IBA

Genes annotated directly: involved in, IBA (8):
- GRB10 (growth factor receptor bound protein 10)
- GRB14 (growth factor receptor bound protein 14)
- IGF1R
- INSRR
- PIK3R3 (phosphoinositide-3-kinase regulatory subunit 3)
- SHC1 (SHC adaptor protein 1)
- SOCS7 (suppressor of cytokine signaling 7)
- STXBP4 (syntaxin binding protein 4)

Genes annotated directly: involved in, IEA (15):
GRB2, IGF1, IGF2, FOXO4, C2CD5, RHOQ, HRAS, SOS2, MAPK3, APC, RAF1, LOC101750560, FER, DNAI1, A0A8V0XX09

Genes annotated directly: involved in, IBA; IEA (8):
- BCAR3 (BCAR3 adaptor protein, NSP family member)
- CAV2 (caveolin 2)
- FOXO1 (forkhead box O1)
- GPLD1 (glycosylphosphatidylinositol specific phospholipase D1)
- INSR
- PDK4 (pyruvate dehydrogenase kinase 4)
- PIK3R1 (phosphoinositide-3-kinase regulatory subunit 1)
- PIK3R2 (phosphoinositide-3-kinase regulatory subunit 2)

Shown not to apply (1):
- GRB7 (growth factor receptor bound protein 7): involved in, IBA

GO term: insulin receptor signaling pathway
The series of molecular signals generated as a consequence of the insulin receptor binding to insulin.
Identifier: GO:0008286
Synonyms: insulin receptor signalling pathway
Parent terms: is a cell surface receptor protein tyrosine kinase signaling pathway; part of cellular response to insulin stimulus
